Relations of Homo sapiens OFCC1 in curated interaction databases, through Pathway Commons

OFCC1 interacts with CRK (IntAct/BioGRID) [PMID 25814554]; CUL3 (IntAct/BioGRID) [PMID 21145461]; FLNC (IntAct/BioGRID) [PMID 28514442, 33961781]; H1-2 (IntAct/BioGRID) [PMID 30021884]; H1-5 (IntAct/BioGRID) [PMID 30021884]; KDM1A (IntAct/BioGRID) [PMID 23455924]; OPTN (IntAct) [PMID 32814053]; POLD2 (BioGRID) [PMID 33961781]; POLR2J (BioGRID) [PMID 33961781]; PRMT1 (IntAct/BioGRID) [PMID 23455924]; PRMT8 (IntAct/BioGRID) [PMID 23455924]; SELENBP1 (IntAct/BioGRID) [PMID 28514442, 33961781]; STAT3 (IntAct/BioGRID) [PMID 25814554]; TANGO6 (BioGRID) [PMID 33961781]; TRIM54 (IntAct/BioGRID) [PMID 31391242]; TTC5 (IntAct/BioGRID) [PMID 28514442]; UXT (BioGRID) [PMID 33961781]; ZDHHC17 (IntAct/BioGRID) [PMID 24705354].